GO term: spindle midzone assembly
Species: Canis lupus familiaris
Database: Gene Ontology annotations
Description: The cell cycle process in which aggregation, arrangement and bonding together of a set of components to form the spindle midzone. The spindle midzone is the area in the center of the spindle where the spindle microtubules from opposite poles overlap.
Identifier: GO:0051255
Synonyms: spindle midzone biogenesis; spindle midzone biosynthesis; spindle midzone formation
Parent terms: is a microtubule-based process; is a cell cycle process; is a cellular component assembly; part of spindle assembly
Child terms with annotated genes: mitotic spindle midzone assembly (5); meiotic spindle midzone assembly (1)
Aspect: biological process
Evidence codes: IEA electronic annotation

Genes annotated directly (1):
- LZTS2 (leucine zipper tumor suppressor 2): involved in, IEA

Further genes annotated to more specific terms (6):
KIF23, KIF4A, MAP10, INCENP, RACGAP1, PRC1
